Disease: beta-Thalassemia
Species: Homo sapiens
Database: Comparative Toxicogenomics Database
Identifier: MESH:D017086

Marker or mechanism genes (13):
- CACNA1H (calcium voltage-gated channel subunit alpha1 H): PMID 31542421
- CAD (carbamoyl-phosphate synthetase 2, aspartate transcarbamylase, and dihydroorotase): PMID 38827
- DHODH (dihydroorotate dehydrogenase (quinone)): PMID 38827
- HAMP (hepcidin antimicrobial peptide): PMID 16755567
- HBA2 (hemoglobin subunit alpha 2): PMID 17292142
- HBB (hemoglobin subunit beta): PMID 16755567, 23975182, 3021607, 6270663, 6280057
- HBB-B1: PMID 17018382
- HBB-B2: PMID 17018382
- HBB-LCR: OMIM 613985
- LCN2 (lipocalin 2): PMID 16755567
- TFR2 (transferrin receptor 2): PMID 16755567
- TFRC (transferrin receptor): PMID 16755567
- UMPS (uridine monophosphate synthetase): PMID 38827

Therapeutic target genes (1):
- EPO (erythropoietin): PMID 16225658
